Gene list: Monkeypox virus Zaire-96-I-16 hypothetical protein (gene: B4R)
Species: Homo sapiens
Database: Enrichr library Virus-Host PPI P-HIPSTer 2020
Set type: human proteins that interact, or are predicted to interact, with a virus or viral protein
Resource: http://phipster.org/

Genes (23):
- APP (amyloid beta precursor protein)
- ATM (ATM serine/threonine kinase)
- BRCA1 (BRCA1 DNA repair associated)
- CDK2 (cyclin dependent kinase 2)
- CSNK2A1 (casein kinase 2 alpha 1)
- EGFR (epidermal growth factor receptor)
- ELAVL1 (ELAV like RNA binding protein 1)
- EP300 (EP300 lysine acetyltransferase)
- FN1 (fibronectin 1)
- GAPDH (glyceraldehyde-3-phosphate dehydrogenase)
- GRB2 (growth factor receptor bound protein 2)
- GSK3B (glycogen synthase kinase 3 beta)
- SFN (stratifin)
- SRC (SRC proto-oncogene, non-receptor tyrosine kinase)
- STAT1 (signal transducer and activator of transcription 1)
- STAT3 (signal transducer and activator of transcription 3)
- SUMO2 (small ubiquitin like modifier 2)
- YWHAB (tyrosine 3-monooxygenase/tryptophan 5-monooxygenase activation protein beta)
- YWHAE (tyrosine 3-monooxygenase/tryptophan 5-monooxygenase activation protein epsilon)
- YWHAG (tyrosine 3-monooxygenase/tryptophan 5-monooxygenase activation protein gamma)
- YWHAH (tyrosine 3-monooxygenase/tryptophan 5-monooxygenase activation protein eta)
- YWHAQ (tyrosine 3-monooxygenase/tryptophan 5-monooxygenase activation protein theta)
- YWHAZ (tyrosine 3-monooxygenase/tryptophan 5-monooxygenase activation protein zeta)
